# C19orf12

Organism: Homo sapiens
Source: miEAA, miRTarBase mature

microRNAs (22):
- hsa-miR-1277-5p
- hsa-miR-1279
- hsa-miR-187-5p
- hsa-miR-218-5p
- hsa-miR-221-3p
- hsa-miR-222-3p
- hsa-miR-2909
- hsa-miR-31-5p
- hsa-miR-3162-5p
- hsa-miR-3177-5p
- hsa-miR-484
- hsa-miR-511-3p
- hsa-miR-5197-5p
- hsa-miR-548v
- hsa-miR-5584-5p
- hsa-miR-6750-5p
- hsa-miR-6753-3p
- hsa-miR-6809-5p
- hsa-miR-6822-5p
- hsa-miR-7-5p
- hsa-miR-7107-3p
- hsa-miR-9500
